Organism: Gallus gallus
Source: Gene Ontology annotations
Aspect: biological process
Evidence codes: IEA electronic annotation

Genes annotated directly: involved in, IEA (4):
- SIRT2 (sirtuin 2)
- ATP2B4 (ATPase plasma membrane Ca2+ transporting 4)
- RYR2 (ryanodine receptor 2)
- KCNQ1 (potassium voltage-gated channel subfamily Q member 1)

GO term: cellular response to epinephrine stimulus
Any process that results in a change in state or activity of a cell (in terms of movement, secretion, enzyme production, gene expression, etc.) as a result of an epinephrine stimulus. Epinephrine is a catecholamine that has the formula C9H13NO3; it is secreted by the adrenal medulla to act as a hormone, and released by certain neurons to act as a neurotransmitter active in the central nervous system.
Identifier: GO:0071872
Synonyms: cellular response to adrenaline stimulus
Parent terms: is a cellular response to chemical stimulus; is a response to epinephrine
